Organism: Homo sapiens
Source: miEAA, miRTarBase mature

microRNAs (5):
hsa-miR-15b-5p, hsa-miR-335-5p, hsa-miR-15a-5p, hsa-miR-16-5p, hsa-miR-195-5p

microRNA set: TKTL1
